# artemisinin

Organism: Homo sapiens
Source: DSigDB
Evidence: PubChem bioassay activity

Targets (6):
- ALDH1A1 (aldehyde dehydrogenase 1 family member A1): Potency 25.1189 uM
- AR (androgen receptor): Potency 1.3333 uM; AR Potency (uM) 1.38548 uM; Potency 1.693 uM
- DRD2 (dopamine receptor D2)
- ESR1 (estrogen receptor 1): Ratio Potency (uM) 1.34481 uM; Potency 1.8996 uM
- HTT (huntingtin): Potency 3.1623 uM
- TDP1 (tyrosyl-DNA phosphodiesterase 1): Potency 0.6513 uM; Potency 4.1095 uM; Potency 0.8414 uM; Potency 0.2311 uM
